regulation of activated CD4-positive, alpha-beta T cell apoptotic process
Rattus norvegicus, Gene Ontology annotations

Any process that modulates the frequency, rate or extent of activated CD4-positive, alpha-beta T cell apoptotic process.

Identifier: GO:1905399
Synonyms: regulation of activated CD4-positive, alpha-beta T lymphocyte apoptotic process; regulation of activated CD4-positive, alpha-beta T-cell apoptotic process; regulation of activated CD4-positive, alpha-beta T-lymphocyte apoptotic process
Parent terms: is a regulation of T cell apoptotic process
Regulates: regulates activated CD4-positive, alpha-beta T cell apoptotic process
Aspect: biological process
Evidence codes: ISO sequence orthology

Shown not to apply (1):
- Cd274 (CD274 molecule): involved in, ISO
